Organism: Homo sapiens
Source: Enrichr library Jensen COMPARTMENTS
Set type: proteins located in a subcellular compartment
Resource: http://compartments.jensenlab.org/

Genes (60):
- TGFA (transforming growth factor alpha)
- TMED1 (transmembrane p24 trafficking protein 1)
- SLC35H1 (solute carrier family 35 member H1)
- TMED2 (transmembrane p24 trafficking protein 2)
- CNIH1 (cornichon family member 1)
- CNIH2 (cornichon family AMPA receptor auxiliary protein 2)
- INS (insulin)
- WHAMM (WASP homolog associated with actin, golgi membranes and microtubules)
- SURF4 (surfeit 4)
- TMED9 (transmembrane p24 trafficking protein 9)
- AREG (amphiregulin)
- GORASP1 (golgi reassembly stacking protein 1)
- VMA21 (vacuolar ATPase assembly factor VMA21)
- CNIH3 (cornichon family AMPA receptor auxiliary protein 3)
- TMED7 (transmembrane p24 trafficking protein 7)
- GRIA1 (glutamate ionotropic receptor AMPA type subunit 1)
- BET1 (Bet1 golgi vesicular membrane trafficking protein)
- COL7A1 (collagen type VII alpha 1 chain)
- VMP1 (vacuole membrane protein 1)
- BCAP31 (B cell receptor associated protein 31)
- GOLGA2 (golgin A2)
- CTSZ (cathepsin Z)
- COPZ2 (coat protein complex I subunit zeta 2)
- ERGIC3 (ERGIC and golgi 3)
- CD59 (CD59 molecule (CD59 blood group))
- STX17 (syntaxin 17)
- RAB1B (RAB1B, member RAS oncogene family)
- FOLR1 (folate receptor alpha)
- CD55 (CD55 molecule (Cromer blood group))
- MCFD2 (multiple coagulation factor deficiency 2, ER cargo receptor complex subunit)
- GOSR2 (golgi SNAP receptor complex member 2)
- LMAN2 (lectin, mannose binding 2)
- F8 (coagulation factor VIII)
- F5 (coagulation factor V)
- CTSC (cathepsin C)
- CSNK1D (casein kinase 1 delta)
- RAB2A (RAB2A, member RAS oncogene family)
- ERGIC2 (ERGIC and golgi 2)
- STX5 (syntaxin 5)
- MPPE1 (metallophosphoesterase 1)
- ERGIC1 (endoplasmic reticulum-golgi intermediate compartment 1)
- ASPSCR1 (ASPSCR1 tether for SLC2A4, UBX domain containing)
- LAMP5 (lysosome associated membrane protein 5)
- TBC1D20 (TBC1 domain family member 20)
- LMAN1 (lectin, mannose binding 1)
- NAT8 (N-acetyltransferase 8 (putative))
- TMED10 (transmembrane p24 trafficking protein 10)
- TMED5 (transmembrane p24 trafficking protein 5)
- CLN8 (CLN8 transmembrane ER and ERGIC protein)
- TMED3 (transmembrane p24 trafficking protein 3)
- PIEZO1 (piezo type mechanosensitive ion channel component 1 (Er blood group))
- SERPINA1 (serpin family A member 1)
- VMA12 (vacuolar ATPase assembly factor VMA12)
- DCSTAMP (dendrocyte expressed seven transmembrane protein)
- YKT6 (YKT6 vesicular SNARE protein)
- LMAN1L (lectin, mannose binding 1 like)
- TM6SF2 (transmembrane 6 superfamily member 2)
- SPPL3 (signal peptide peptidase like 3)
- AZIN2 (antizyme inhibitor 2)
- SEC23B (SEC23 homolog B, COPII component)

Gene list: Endoplasmic reticulum-Golgi intermediate compartment membrane
